# SMAD1

Organism: Homo sapiens
Source: miEAA, NPInter precursor

microRNAs (3):
hsa-mir-181d, hsa-mir-320a, hsa-mir-181c
